# AGR2-related infantile-onset inflammatory bowel disease

Organism: Homo sapiens
Source: Orphanet rare diseases and associated genes

Associated genes (1):
- AGR2 (anterior gradient 2, protein disulphide isomerase family member): disease-causing germline mutation(s) (loss of function), PMID:34237462

Identifier: ORPHA:714484
Parent terms: is a Rare non-syndromic inflammatory bowel disease
